smooth muscle contraction involved in micturition
Mus musculus, Gene Ontology annotations

The process leading to shortening and/or development of tension in the urinary bladder smooth muscle tissue involved in the expulsion urine from the body.

Identifier: GO:0060083
Parent terms: is a urinary bladder smooth muscle contraction; part of micturition
Aspect: biological process
Evidence codes: IEA electronic annotation; IMP mutant phenotype; ISO sequence orthology

Genes annotated directly (5):
- Cacna1c (calcium channel, voltage-dependent, L type, alpha 1C subunit): acts upstream of or within, IMP PMID:15132976
- Kcnma1 (potassium large conductance calcium-activated channel, subfamily M, alpha member 1): acts upstream of or within, IMP PMID:15827347 | involved in, ISO
- Ptger3 (prostaglandin E receptor 3 (subtype EP3)): involved in, ISO
- Tacr1 (tachykinin receptor 1): involved in, ISO; IEA
- Trpv1 (transient receptor potential cation channel, subfamily V, member 1): acts upstream of or within, IMP PMID:12161756
